MMDA
Homo sapiens, Probes & Drugs

Targets (8):
- HTR2A (5-hydroxytryptamine receptor 2A): agonist
- MAOA (monoamine oxidase A): inhibitor
- MAOB (monoamine oxidase B): inhibitor
- SLC18A1 (solute carrier family 18 member A1): inhibitor
- SLC18A2 (solute carrier family 18 member A2): inhibitor
- SLC6A2 (solute carrier family 6 member 2): negative modulator
- SLC6A3 (solute carrier family 6 member 3): negative modulator
- SLC6A4 (solute carrier family 6 member 4): negative modulator
